PMC2781439__F7
Homo sapiens, Harmonizome dataset PFOCR Pathway Figure Associations 2023

Speculative model depicting mono-ubiquitination-dependent and independent functions of the FA-BRCA pathway in DNA replication-associated repair processes (Pathway Figure Optical Character Recognition, )

Study: PMC2781439
Link: https://pfocr.wikipathways.org/figures/PMC2781439__F7.html
Set type: pathway

Genes (8):
ATR, FANCD2, ID2, PCNA, RAD18, REV1, UBE2T, USP1
